Organism: Mus musculus
Source: TransmiR v3, ChIP-seq

Level 1: binding at a predicted promoter (273):
mmu-let-7a-2, mmu-let-7g, mmu-mir-100, mmu-mir-101c, mmu-mir-103-1, mmu-mir-106a, mmu-mir-10a, mmu-mir-1190, mmu-mir-1191b, mmu-mir-1192, mmu-mir-1195, mmu-mir-12178, mmu-mir-12180, mmu-mir-12183, mmu-mir-12184, mmu-mir-12191, mmu-mir-12193, mmu-mir-12194, mmu-mir-12197, mmu-mir-12201, mmu-mir-12202, mmu-mir-12204, mmu-mir-12206, mmu-mir-124-2, mmu-mir-124-3,
mmu-mir-1247, mmu-mir-125b-1, mmu-mir-126a, mmu-mir-127, mmu-mir-1271, mmu-mir-129-1, mmu-mir-130a, mmu-mir-132, mmu-mir-133a-2, mmu-mir-135a-1, mmu-mir-135b, mmu-mir-136, mmu-mir-139, mmu-mir-140, mmu-mir-141, mmu-mir-143, mmu-mir-145a, mmu-mir-146b, mmu-mir-149, mmu-mir-181c, mmu-mir-181d, mmu-mir-185, mmu-mir-187, mmu-mir-1894, mmu-mir-1898,
mmu-mir-18b, mmu-mir-1900, mmu-mir-1905, mmu-mir-192, mmu-mir-1931, mmu-mir-1932, mmu-mir-193a, mmu-mir-194-1, mmu-mir-194-2, mmu-mir-1941, mmu-mir-1942, mmu-mir-1950, mmu-mir-1956, mmu-mir-1962, mmu-mir-1963, mmu-mir-1964, mmu-mir-196b, mmu-mir-1970b, mmu-mir-1970c, mmu-mir-19b-2, mmu-mir-1a-1, mmu-mir-200a, mmu-mir-200b, mmu-mir-200c, mmu-mir-203b,
mmu-mir-204, mmu-mir-20b, mmu-mir-212, mmu-mir-215, mmu-mir-216b, mmu-mir-218-2, mmu-mir-219a-1, mmu-mir-219b, mmu-mir-21b, mmu-mir-21c, mmu-mir-22, mmu-mir-26a-1, mmu-mir-26b, mmu-mir-2861, mmu-mir-28c, mmu-mir-290b, mmu-mir-292b, mmu-mir-3063, mmu-mir-3064, mmu-mir-3070-1, mmu-mir-3070-2, mmu-mir-3073b, mmu-mir-3074-1, mmu-mir-3079, mmu-mir-3080,
mmu-mir-3081, mmu-mir-3083, mmu-mir-3084-2, mmu-mir-3085, mmu-mir-3089, mmu-mir-3091, mmu-mir-3095, mmu-mir-3097, mmu-mir-3098, mmu-mir-3099, mmu-mir-326, mmu-mir-331, mmu-mir-335, mmu-mir-345, mmu-mir-346, mmu-mir-3475, mmu-mir-350, mmu-mir-3535, mmu-mir-363, mmu-mir-365-2, mmu-mir-3960, mmu-mir-3967, mmu-mir-429, mmu-mir-431, mmu-mir-432,
mmu-mir-433, mmu-mir-434, mmu-mir-449a, mmu-mir-449b, mmu-mir-449c, mmu-mir-455, mmu-mir-466j, mmu-mir-467h, mmu-mir-483, mmu-mir-486a, mmu-mir-497b, mmu-mir-499, mmu-mir-504, mmu-mir-5046, mmu-mir-505, mmu-mir-5098, mmu-mir-5120, mmu-mir-5125, mmu-mir-5126, mmu-mir-5129, mmu-mir-5135, mmu-mir-5136, mmu-mir-551b, mmu-mir-5616, mmu-mir-5618,
mmu-mir-5620, mmu-mir-5621, mmu-mir-5623, mmu-mir-5627, mmu-mir-574, mmu-mir-598, mmu-mir-6236, mmu-mir-6240, mmu-mir-6241, mmu-mir-6352, mmu-mir-6358, mmu-mir-6366, mmu-mir-6368, mmu-mir-6369, mmu-mir-6374, mmu-mir-6383, mmu-mir-6391, mmu-mir-6392, mmu-mir-6393, mmu-mir-6395, mmu-mir-6402, mmu-mir-6406, mmu-mir-6409, mmu-mir-6537, mmu-mir-676,
mmu-mir-684-2, mmu-mir-688, mmu-mir-6896, mmu-mir-6899, mmu-mir-690, mmu-mir-6908, mmu-mir-6914, mmu-mir-6915, mmu-mir-692-2, mmu-mir-6927, mmu-mir-6936, mmu-mir-6937, mmu-mir-6938, mmu-mir-6939, mmu-mir-6941, mmu-mir-6956, mmu-mir-6957, mmu-mir-6958, mmu-mir-6962, mmu-mir-6967-1, mmu-mir-6967-2, mmu-mir-6969, mmu-mir-697, mmu-mir-6973a, mmu-mir-6973b,
mmu-mir-6974, mmu-mir-698, mmu-mir-6982, mmu-mir-7002, mmu-mir-7003, mmu-mir-701, mmu-mir-7011, mmu-mir-7014, mmu-mir-7017, mmu-mir-7019, mmu-mir-7025, mmu-mir-7031, mmu-mir-7039, mmu-mir-7040, mmu-mir-7044, mmu-mir-7045, mmu-mir-7046, mmu-mir-7047, mmu-mir-705, mmu-mir-7053, mmu-mir-7061, mmu-mir-7065, mmu-mir-7077, mmu-mir-7078, mmu-mir-7079,
mmu-mir-7082, mmu-mir-7087, mmu-mir-711, mmu-mir-7118, mmu-mir-721, mmu-mir-7213, mmu-mir-7220, mmu-mir-7227, mmu-mir-7229, mmu-mir-7235, mmu-mir-7236, mmu-mir-7237, mmu-mir-7240, mmu-mir-760, mmu-mir-762, mmu-mir-763, mmu-mir-7656, mmu-mir-7658, mmu-mir-7659, mmu-mir-7664, mmu-mir-7670, mmu-mir-7671, mmu-mir-7674, mmu-mir-7678, mmu-mir-7679,
mmu-mir-7687, mmu-mir-7689, mmu-mir-7b, mmu-mir-802, mmu-mir-8091, mmu-mir-8099-1, mmu-mir-8100, mmu-mir-8108, mmu-mir-8109, mmu-mir-8111, mmu-mir-8114, mmu-mir-8115, mmu-mir-8119, mmu-mir-8120, mmu-mir-873a, mmu-mir-876, mmu-mir-9-2, mmu-mir-9-3, mmu-mir-92a-2, mmu-mir-9718, mmu-mir-9768, mmu-mir-9b-2, mmu-mir-9b-3

Level 2: binding at a promoter supported by high-throughput data (239):
mmu-let-7e, mmu-let-7f-2, mmu-mir-10b, mmu-mir-125a, mmu-mir-128-1, mmu-mir-1291, mmu-mir-146a, mmu-mir-148a, mmu-mir-15a, mmu-mir-15b, mmu-mir-16-1, mmu-mir-16-2, mmu-mir-17, mmu-mir-182, mmu-mir-183, mmu-mir-186, mmu-mir-1892, mmu-mir-18a, mmu-mir-1903, mmu-mir-1927, mmu-mir-1929, mmu-mir-1933, mmu-mir-1936, mmu-mir-1948, mmu-mir-1951,
mmu-mir-1955, mmu-mir-1958, mmu-mir-1968, mmu-mir-19a, mmu-mir-19b-1, mmu-mir-1b, mmu-mir-203, mmu-mir-207, mmu-mir-20a, mmu-mir-210, mmu-mir-211, mmu-mir-2139, mmu-mir-219a-2, mmu-mir-219c, mmu-mir-23b, mmu-mir-24-1, mmu-mir-26a-2, mmu-mir-27b, mmu-mir-28a, mmu-mir-290a, mmu-mir-291a, mmu-mir-291b, mmu-mir-292a, mmu-mir-293, mmu-mir-294,
mmu-mir-295, mmu-mir-297a-2, mmu-mir-297a-3, mmu-mir-297a-4, mmu-mir-297b, mmu-mir-297c, mmu-mir-302a, mmu-mir-302b, mmu-mir-302c, mmu-mir-302d, mmu-mir-3061, mmu-mir-3062, mmu-mir-3067, mmu-mir-3077, mmu-mir-3084-1, mmu-mir-3092, mmu-mir-31, mmu-mir-3108, mmu-mir-3113, mmu-mir-339, mmu-mir-3473f, mmu-mir-3473g, mmu-mir-3620, mmu-mir-367, mmu-mir-378a,
mmu-mir-3971, mmu-mir-423, mmu-mir-466a, mmu-mir-466b-1, mmu-mir-466b-2, mmu-mir-466b-3, mmu-mir-466b-4, mmu-mir-466b-5, mmu-mir-466b-6, mmu-mir-466b-7, mmu-mir-466b-8, mmu-mir-466c-1, mmu-mir-466c-2, mmu-mir-466c-3, mmu-mir-466d, mmu-mir-466e, mmu-mir-466f-1, mmu-mir-466f-2, mmu-mir-466f-3, mmu-mir-466g, mmu-mir-466h, mmu-mir-466l, mmu-mir-466m, mmu-mir-466n, mmu-mir-466o,
mmu-mir-466p, mmu-mir-467a-1, mmu-mir-467a-10, mmu-mir-467a-2, mmu-mir-467a-3, mmu-mir-467a-4, mmu-mir-467a-5, mmu-mir-467a-6, mmu-mir-467a-7, mmu-mir-467a-8, mmu-mir-467a-9, mmu-mir-467b, mmu-mir-467c, mmu-mir-467d, mmu-mir-467e, mmu-mir-489, mmu-mir-5101, mmu-mir-5103, mmu-mir-5106, mmu-mir-511, mmu-mir-5114, mmu-mir-5122, mmu-mir-5123, mmu-mir-5128, mmu-mir-5130,
mmu-mir-546, mmu-mir-5619, mmu-mir-5709, mmu-mir-592, mmu-mir-6335, mmu-mir-6387, mmu-mir-6394, mmu-mir-6403, mmu-mir-6405, mmu-mir-6418, mmu-mir-652, mmu-mir-653, mmu-mir-6539, mmu-mir-669a-1, mmu-mir-669a-10, mmu-mir-669a-11, mmu-mir-669a-12, mmu-mir-669a-2, mmu-mir-669a-3, mmu-mir-669a-4, mmu-mir-669a-5, mmu-mir-669a-6, mmu-mir-669a-7, mmu-mir-669a-8, mmu-mir-669a-9,
mmu-mir-669b, mmu-mir-669c, mmu-mir-669d, mmu-mir-669d-2, mmu-mir-669e, mmu-mir-669f, mmu-mir-669g, mmu-mir-669h, mmu-mir-669i, mmu-mir-669j, mmu-mir-669k, mmu-mir-669l, mmu-mir-669m-1, mmu-mir-669m-2, mmu-mir-669o, mmu-mir-669p-1, mmu-mir-669p-2, mmu-mir-6769b, mmu-mir-681, mmu-mir-687, mmu-mir-6898, mmu-mir-6905, mmu-mir-6907, mmu-mir-692-1, mmu-mir-6920,
mmu-mir-6925, mmu-mir-6926, mmu-mir-6928, mmu-mir-6934, mmu-mir-6940, mmu-mir-6942, mmu-mir-6943, mmu-mir-6944, mmu-mir-6945, mmu-mir-6948, mmu-mir-6951, mmu-mir-6963, mmu-mir-6964, mmu-mir-6979, mmu-mir-6990, mmu-mir-6991, mmu-mir-6993, mmu-mir-6995, mmu-mir-6996, mmu-mir-6997, mmu-mir-6998, mmu-mir-7001, mmu-mir-7004, mmu-mir-7005, mmu-mir-7006,
mmu-mir-7009, mmu-mir-7010, mmu-mir-7015, mmu-mir-7023, mmu-mir-7024, mmu-mir-7029, mmu-mir-7036b, mmu-mir-7038, mmu-mir-7041, mmu-mir-7054, mmu-mir-7074, mmu-mir-7075, mmu-mir-708, mmu-mir-7090, mmu-mir-7117, mmu-mir-719, mmu-mir-7212, mmu-mir-7224, mmu-mir-7243, mmu-mir-761, mmu-mir-7648, mmu-mir-7655, mmu-mir-7660, mmu-mir-7665, mmu-mir-7666,
mmu-mir-7673, mmu-mir-7675, mmu-mir-7677, mmu-mir-7682, mmu-mir-7a-1, mmu-mir-8093, mmu-mir-8095, mmu-mir-8101, mmu-mir-8112, mmu-mir-872, mmu-mir-92a-1, mmu-mir-96, mmu-mir-98, mmu-mir-99b

Transcription factor: Zic3 (zinc finger protein of the cerebellum 3)
